GO term: C-X3-C chemokine binding
Species: Danio rerio
Database: Gene Ontology annotations
Description: Binding to a C-X3-C chemokine; C-X3-C chemokines have three amino acids between the first two cysteines of the characteristic four-cysteine motif.
Identifier: GO:0019960
Parent terms: is a chemokine binding
Aspect: molecular function
Evidence codes: IBA biological aspect of ancestor

Genes annotated directly (1):
- itgb1a (integrin subunit beta 1a): contributes to, IBA
